Phenotype: decreased circulating testosterone level
Species: Rattus norvegicus
Database: Rat Genome Database, Mammalian Phenotype annotations
Description: reduction in the blood concentration of a potent androgen that promotes development of male secondary sex characteristics and the development of spermatozoa and may regulate sexual desire and help maintain bone and muscle health in both males and females
Identifier: MP:0002780
Synonyms: reduced circulating testosterone level
Parent terms: is a abnormal circulating testosterone level; is a decreased circulating hormone level

Genes whose perturbation gives this phenotype (3):
- Wwox (WW domain-containing oxidoreductase): PMID:18676360
- Dhh (desert hedgehog signaling molecule): PMID:21062903
- Tspo (translocator protein): PMID:29074640
